GO term: arachidonate metabolic process
Species: Gallus gallus
Database: Gene Ontology annotations
Description: The chemical reactions and pathways involving arachidonic acid, a straight chain fatty acid with 20 carbon atoms and four double bonds per molecule. Arachidonic acid is the all-Z-(5,8,11,14)-isomer.
Identifier: GO:0019369
Synonyms: arachidonic acid metabolic process; arachidonic acid metabolism
Parent terms: is a long-chain fatty acid metabolic process; is a icosanoid metabolic process; is a unsaturated fatty acid metabolic process; is a olefinic compound metabolic process
Child terms with annotated genes: cyclooxygenase pathway (4); epoxygenase P450 pathway (4); omega-hydroxylase P450 pathway (1)
Aspect: biological process
Evidence codes: IBA biological aspect of ancestor; IEA electronic annotation

Genes annotated directly (5):
- ALOX5 (arachidonate 5-lipoxygenase): involved in, IBA
- DAGLA (diacylglycerol lipase alpha): involved in, IBA; IEA
- ALOX15B (arachidonate 15-lipoxygenase, type B): involved in, IBA
- EPHX1L (epoxide hydrolase 1 like): involved in, IBA
- DAGLB (diacylglycerol lipase beta): involved in, IBA; IEA

Genes annotated directly: involved in, IEA (5):
CYP1B1, GPX1, GPX4, MGLL, PLA2G4A

Further genes annotated to more specific terms (9):
- CYP2C18L (cytochrome P450 2C18 like)
- PTGES3 (prostaglandin E synthase 3)
- PTGS2 (prostaglandin-endoperoxide synthase 2)
- CYP2U1 (cytochrome P450 family 2 subfamily U member 1)
- CYP2C23a (cytochrome P450, family 2, subfamily C, polypeptide 23a)
- CYP2C23b (cytochrome P450 family 2 subfamily C member 23b)
- PTGES2 (prostaglandin E synthase 2)
- CYP2C18 (cytochrome P450 family 2 subfamily C member 18)
- PTGS1 (prostaglandin-endoperoxide synthase 1 (prostaglandin G/H synthase and cyclooxygenase))
